Organism: Mus musculus
Source: miEAA, GO Annotations indirect mature

microRNAs (30):
mmu-miR-1192, mmu-miR-1195, mmu-miR-138-5p, mmu-miR-146b-5p, mmu-miR-17-5p, mmu-miR-195a-5p, mmu-miR-199a-5p, mmu-miR-200a-3p, mmu-miR-204-5p, mmu-miR-217-5p, mmu-miR-21a-5p, mmu-miR-22-3p, mmu-miR-29b-3p, mmu-miR-3065-5p, mmu-miR-3072-3p, mmu-miR-3082-5p, mmu-miR-3089-5p, mmu-miR-343, mmu-miR-3473d, mmu-miR-34a-5p, mmu-miR-384-3p, mmu-miR-495-3p, mmu-miR-668-3p, mmu-miR-674-5p, mmu-miR-712-5p,
mmu-miR-713, mmu-miR-759, mmu-miR-7b-5p, mmu-miR-9-5p, mmu-miR-93-5p

microRNA set: negative regulation of oxidative stress-induced intrinsic apoptotic signaling pathway (GO:1902176)
